Organism: Drosophila melanogaster
Source: FlyEnrichr library GO Biological Process GeneRIF Predicted zscore
Set type: genes predicted for the term from their co-expression with genes already linked to it

Genes (84):
- drl (derailed)
- heph (hephaestus)
- scrib (scribble)
- gukh (GUK-holder)
- numb (numb)
- skd (skuld)
- stops (slow termination of phototransduction)
- shg (shotgun)
- lqf (liquid facets)
- ewg (erect wing)
- B-H1 (BarH1)
- klu (klumpfuss)
- toc (toucan)
- Pkn (Protein kinase N)
- Inx2 (Innexin 2)
- Wdr62 (WD repeat domain 62)
- psq (pipsqueak)
- so (sine oculis)
- klar (klarsicht)
- stau (staufen)
- app (approximated)
- rols (rolling pebbles)
- ogre (optic ganglion reduced)
- crb (crumbs)
- PDZ-GEF (PDZ domain-containing guanine nucleotide exchange factor)
- 18w (18 wheeler)
- Gli (Gliotactin)
- Delta (delta)
- CenG1A (Centaurin gamma 1A)
- RhoGEF3 (Rho guanine nucleotide exchange factor 3)
- fw (furrowed)
- Ptp10D (Protein tyrosine phosphatase 10D)
- pk (prickle)
- jar (jaguar)
- pyd (polychaetoid)
- Lrrk (Leucine-rich repeat kinase)
- tkv (thickveins)
- grh (grainy head)
- B-H2 (BarH2)
- E(spl)m8-HLH (Enhancer of split m8, helix-loop-helix)
- Afti (Aftiphilin)
- Nrg (Neuroglian)
- fwd (four wheel drive)
- dlp (dally-like)
- Cad99C (Cadherin 99C)
- Pcf11 (Pcf11 cleavage and polyadenylation factor subunit)
- salr (spalt-related)
- Fas3 (Fasciclin 3)
- JIL-1 (JIL-1 kinase)
- seq (sequoia)
- chif (chiffon)
- lilli (lilliputian)
- vari (varicose)
- Gug (Grunge)
- eyg (eyegone)
- jing (jing)
- zld (zelda)
- S (Star)
- Ubr3 (Ubr3 ubiquitin ligase)
- Tnks (tankyrase)
- sdk (sidekick)
- ed (echinoid)
- ft (fat)
- Psi (P-element somatic inhibitor)
- rst (roughest)
- trn (tartan)
- stx (stuxnet)
- PlexB (Plexin B)
- stan (starry night)
- eya (eyes absent)
- noc (no ocelli)
- Dad (Daughters against dpp)
- jvl (javelin-like)
- sano (serrano)
- Culd (CUB and LDLa domain)
- mask (multiple ankyrin repeats single KH domain)
- fab1 (fab1 kinase)
- Egfr (Epidermal growth factor receptor)
- Nrx-IV (Neurexin IV)
- CarT (Carcinine transporter)
- wnd (wallenda)
- peb (pebbled)
- DAAM (Dishevelled Associated Activator of Morphogenesis)
- Cirl (Calcium-independent receptor for alpha-latrotoxin)

Gene list: phototaxis (GO:0042331)
